# Cancer stem cell, Undefined, Pancreatic Cancer

Organism: Homo sapiens
Source: CellMarker 2.0
Tissue: Undefined
Condition: Pancreatic Cancer

Marker genes (26):
- Nestin: review (PMID 22718289)
- PROM1 (prominin 1): reported as CD133; experiment (PMID 24689055, 26611661, 34675409); review (PMID 19016515, 21125672, 21698355, 22718289, 26516409, 27866420)
- PON1 (paraoxonase 1): company (PMID )
- NANOG (Nanog homeobox): experiment (PMID 34675409)
- ABCG2 (ATP binding cassette subfamily G member 2 (JR blood group)): experiment (PMID 34675409); review (PMID 21698355, 22718289, 26516409)
- β-catenin: experiment (PMID 34675409)
- CD44 (CD44 molecule (IN blood group)): company (PMID ); experiment (PMID 24689055, 26611661, 34675409); review (PMID 19016515, 21075331, 21125672, 21698355, 22718289, 26516409, 27866420)
- BMI1 (BMI1 proto-oncogene, polycomb ring finger): company (PMID )
- ABCB1 (ATP binding cassette subfamily B member 1): reported as MDR1; experiment (PMID 34675409)
- Doublecortin-like kinase 1: experiment (PMID 28179411)
- ALDH1A1 (aldehyde dehydrogenase 1 family member A1): reported as ALDH1; review (PMID 21698355, 22718289, 26516409)
- FLOT2 (flotillin 2): reported as ESA; review (PMID 19016515, 21075331, 22718289, 26516409, 27866420)
- SOX9 (SRY-box transcription factor 9): experiment (PMID 34675409)
- SOX2 (SRY-box transcription factor 2): experiment (PMID 34675409)
- Side population: review (PMID 22718289)
- KLF4 (KLF transcription factor 4): experiment (PMID 34675409)
- Aldehyde Dehydrogenase 1-A1: company (PMID )
- ALDH: experiment (PMID 21695188); review (PMID 21125672)
- MET (MET proto-oncogene, receptor tyrosine kinase): reported as c-Met; review (PMID 22718289)
- DCLK1 (doublecortin like kinase 1): experiment (PMID 34675409)
- EPCAM (epithelial cell adhesion molecule): experiment (PMID 34675409)
- FOXM1 (forkhead box M1): review (PMID 27866420)
- CD24 (CD24 molecule): company (PMID ); experiment (PMID 24689055, 26611661); review (PMID 19016515, 21075331, 21125672, 21698355, 22718289, 26516409, 27866420)
- CXCR4 (C-X-C motif chemokine receptor 4): company (PMID ); review (PMID 19016515, 21698355, 22718289, 26516409, 27866420)
- POU5F1 (POU class 5 homeobox 1): experiment (PMID 34675409)
- CLKT1: review (PMID 27866420)

Papers: Stem cell markers: insights from membrane proteomics?. Proteomics 2008 (PMID 19016515) | Stem cells in normal development and cancer. Progress in molecular biology and translational science 2010 (PMID 21075331) | Cancer stem cells: problems for therapy?. The Journal of pathology 2010 (PMID 21125672) | ALDH activity selectively defines an enhanced tumor-initiating cell population relative to CD133 expression in human pancreatic adenocarcinoma. PloS one 2011 (PMID 21695188) | Pancreatic cancer stem cells: new insights and perspectives. Journal of gastroenterology 2011 (PMID 21698355) | Nestin and other putative cancer stem cell markers in pancreatic cancer. Medical molecular morphology 2012 (PMID 22718289) | The low chamber pancreatic cancer cells had stem-like characteristics in modified transwell system: is it a novel method to identify and enrich cancer stem-like cells?. BioMed research international 2014 (PMID 24689055) | Therapies targeting cancer stem cells: Current trends and future challenges. World journal of stem cells 2015 (PMID 26516409)
